# enzyme expression level reduced

Organism: Caenorhabditis elegans
Source: WormBase phenotype annotations

Variations that cause a decrease in the expression level of a biological catalyst, compared to control animals.

Genes whose perturbation gives this phenotype (1):
- unc-17 (Vesicular acetylcholine transporter unc-17): (allele) WB:WBVar00142970; (allele) WB:WBVar00143559

Further genes annotated to more specific terms (2):
lpd-2, sbp-1

Identifier: WBPhenotype:0000123
Parent terms: is a protein expression reduced
Child terms with annotated genes: expression lipogenic enzyme reduced (2)
